abnormal interphase microtubules
Schizosaccharomyces pombe, PomBase single-locus phenotype annotations

A physical cellular phenotype observed in the vegetative growth phase of the life cycle in which the morphology of cytoplasmic microtubules is abnormal during interphase of the mitotic cell cycle.

Identifier: FYPO:0006101
Synonyms: abnormal cytoplasmic microtubules during mitotic interphase; abnormal interphase cytoplasmic microtubules; abnormal interphase microtubule morphology; abnormal interphase microtubules during vegetative growth
Parent terms: is a abnormal cytoplasmic microtubules
Child terms with annotated genes: curved interphase microtubules (20); misoriented interphase microtubules (6); long interphase microtubules (3); short interphase microtubules (12)

Genes whose perturbation gives this phenotype (3):
- cdc13 (G2/M B-type cyclin Cdc13): cdc13-117 (amino_acid_mutation, Not assayed or wild type, microscopy) PMID:2908246
- mto1 (gamma tubulin complex linker Mto1): mto1delta (deletion, microscopy) PMID:16111942
- rpn12 (proteasome regulatory particle lid subunit RPN12): mts3-1 (unknown, Not assayed or wild type, microscopy) PMID:8621436

Further genes annotated to more specific terms (30):
- gtb1 (gamma-tubulin)
- mal3 (microtubule-binding protein Mal3)
- klp5 (kinesin-8 family plus-end directed microtubule motor Klp5)
- rst2 (DNA-binding transcription factor, glucose starvation sensing, Rst2)
- alp11 (tubulin-specific chaperone cofactor B)
- alp16 (gamma tubulin complex GCP6 subunit Alp16)
- wat1 (TOR complex subunit Wat1)
- rsp1 (random septum position protein, DNAJ domain protein Rsp1)
- tea1 (cell end marker Tea1)
- moe1 (translation initiation factor eIF3d)
- alp7 (kinetochore-associated protein Alp7)
- mor2 (morphogenesis protein Mor2)
- asp1 (inositol hexakisphosphate kinase/inositol pyrophosphate synthase)
- klp8 (kinesin-like protein Klp8)
- meu17 (glucan-alpha-1,4-glucosidase)
- alp6 (gamma tubulin complex GCP3 subunit Alp6)
- amo1 (nuclear rim protein Amo1)
- alp4 (gamma tubulin complex GCP2 subunit Alp4)
- tea2 (kinesin family plus-end directed microtubule motor Tea2)
- mto2 (gamma tubulin complex linker Mto2)
- klp6 (kinesin-8 family plus-end directed microtubule motor Klp6)
- mmd1 (deoxyhypusine hydroxylase)
- cdc10 (DNA-binding transcription factor, MBF transcription factor complex subunit Cdc10)
- mcp1 (protein mcp1)
- pmo25 (mo25 family protein Pmo25)
- nak1 (PAK-like kinase Nak1)
- tea4 (tip elongation aberrant protein Tea4)
- rgf1 (RhoGEF family guanine nucleotide exchange factor Rgf1)
- alp31 (tubulin-specific chaperone cofactor A Alp31)
- alp1 (tubulin-specific chaperone cofactor D Alp1)
